# thpo

Organism: Homo sapiens
Source: Harmonizome dataset GeneRIF Biological Term Annotations
Set type: biological term
Association: gene-biological term associations from literature-supported statements describing functions of genes
Measurement: association by literature curation

thrombopoietin. Megakaryocytopoiesis is the cellular development process that leads to platelet production. The main functional protein encoded by this gene is a humoral growth factor that is necessary for megakaryocyte proliferation and maturation, as well as for thrombopoiesis. This protein is the ligand for MLP/C_MPL, the product of myeloproliferative leukemia virus oncogene. Mutations in this gene are the cause of thrombocythemia 1. Alternative promoter usage and differential splicing result in multiple transcript variants differing in the 5' UTR and/or coding region. Multiple AUG codons upstream of the main open reading frame (ORF) have been identified, and these upstream AUGs inhibit translation of the main ORF at different extent. [provided by RefSeq, Feb 2014] (NCBI Entrez Gene Database, 7066)

Genes (6):
CLOCK, KITLG, FLT1, MPL, VEGFA, THPO
